Organism: Caenorhabditis elegans
Source: WormEnrichr library Phenotypes WormBase 2018
Set type: genes associated with a phenotype

Genes (61):
21ur-13027, 21ur-14100, 21ur-2262, 21ur-4260, 21ur-4646, 21ur-5158, 21ur-7268, 21ur-8078, cat-2, egl-1, egl-13, egl-14, egl-18, egl-19, egl-21, egl-23, ets-10, flp-20, gly-2, goa-1, gpa-10, gpa-9, jnk-1, nlp-1, nlp-3,
npr-20, osm-9, pcca-1, pkc-1, rab-3, sma-2, sma-3, syg-2, T10A3.2, T10A3.5, trp-4, trpa-2, unc-1, unc-10, unc-101, unc-103, unc-104, unc-116, unc-122, unc-14, unc-18, unc-2, unc-26, unc-3, unc-31,
unc-32, unc-38, unc-4, unc-42, unc-44, unc-55, unc-60, unc-63, unc-7, unc-76, unc-77

Gene list: pausing variant WBPhenotype:0002308
